Organism: Rattus norvegicus
Source: Gene Ontology annotations
Aspect: biological process
Evidence codes: IBA biological aspect of ancestor; ISO sequence orthology

Genes annotated directly (5):
- Arl13a (ARF like GTPase 13A): involved in, IBA
- Arl13b (ARF like GTPase 13B): involved in, IBA
- Bbip1 (BBSome interacting protein 1): acts upstream of or within, ISO | involved in, IBA
- Ift80 (intraflagellar transport 80): acts upstream of or within, ISO
- Tub (TUB bipartite transcription factor): acts upstream of or within, ISO

GO term: receptor localization to non-motile cilium
A process in which a receptor is transported to, or maintained in, a location within a non-motile cilium.
Identifier: GO:0097500
Parent terms: is a protein localization to non-motile cilium; is a protein localization to ciliary membrane
